Organism: Homo sapiens
Source: Enrichr library PFOCR Pathways 2023
Set type: genes read from a pathway figure of a published paper
Resource: https://pfocr.wikipathways.org/

Genes (10):
CASP9 CCN2 CDK2 CDK4 EGFR FGF1 FGFR1 GSK3B MYC UBC

Set: PMC6538558 F3
Study: PMC6538558
